# STAT5B (signal transducer and activator of transcription 5B)

Organism: Homo sapiens
Source: ChEA3 tissue library, brain
Content: genes co-expressed with the factor in samples of this tissue

Co-expressed genes (300):
DAB2IP, NISCH, MAPK8IP3, MINK1, TMEM151B, FAM131B, MTSS2, TNXB, GRIN2C, SPOCK2, KLC2, ATN1, ATP1A1, NXPH3, TLE2, MCF2L, PKD1, ENO2, GRM4, CAMKK2, KCTD2, GABRA6, CBX7, CLSTN3, IQSEC3,
MTCL2, ABLIM1, CNTNAP1, PPFIA4, GABBR1, NFIX, SPTB, NPTX1, TIAM1, DNAJB2, RP5-1187M17.10, TPCN1, MADD, SEMA3G, DLG4, KCNC3, PPP2R5B, CLSTN1, ATP1A3, CBLN3, KCNC1, SPTBN2, CHGB, GABRD, TLE5,
ABTB1, SLC12A5, SKI, TUBB4A, NRXN2, CIC, NDRG4, GRK2, SYNGR1, HID1, FKBP8, CPLX2, GDI1, GAS7, APBB1, EEF1A2, TOM1L2, STX1B, SLC8A2, GRAMD1B, THRA, IL16, ARHGAP23, SH3GL2, SBF1,
SCAMP5, MEF2D, ALDOC, SPOCK1, FAT2, PHYHIP, KLF9, ACAP3, TEF, ATP6V1G2, ADAM11, MLLT6, SLC22A31, KIF1A, ATP2A2, ANAPC2, KIAA0513, GPR162, PIP5K1C, KCNJ9, MAP4, NDRG2, ABCA2, CLIP2, DOC2B,
FAIM2, CADM4, CAMTA2, LCN8, PRRT2, SLC6A1, MAN2A2, BRSK1, PDZD4, TMEM63C, TNPO2, BCL6, ARHGEF25, ATP1B2, AC138969.4, SNAP91, ITM2B, MT-ND2, NPIPA1, KNDC1, LMAN1L, SIRPA, ADD1, KIFC2, SREBF2,
CHN2, SLC22A17, GOLGA7B, CTSF, STXBP1, PRRC2A, CDH22, ZBTB4, SUN2, CPE, KCNK1, CHRD, SLC6A17, JPH4, TSPAN9, ZC3H7B, TMCC2, IGSF8, WSCD2, RHOB, SV2A, GNG13, CRTC1, GNAO1, SRCIN1,
ARHGEF2, PRR35, SCN1B, PDIA2, PLK5, WBP2, PSD2, RGS11, DNM1, KCNK9, TNK2, PSAP, AJM1, TPPP, PPP1R9B, NIPAL3, CLIP3, HR, RUSC2, FBXO41, CADM3, RNF112, CALN1, HTR5A, AARS1,
ABLIM3, CDKN1B, PACSIN1, ARHGEF17, CEP170B, DCTN1, MICAL2, NLGN2, NCDN, GNB1, OGDHL, RAP1GAP2, SHANK1, ABCA3, FOXO4, PKD1P1, IQSEC1, ITPKB, HDAC5, HCN2, GRIK5, GGT7, CALCOCO1, KCND2, DIRAS2,
SAMD14, RASGRF1, CRY2, IQSEC2, MAP3K10, PLCH2, ADGRL1, SCRN1, JADE2, DNAJC5, MDGA1, AC255361.1, PTK2B, CD99L2, ILRUN, DKK3, YPEL4, CKMT1B, SLC6A7, RUSF1, LENG8, MAPK8IP2, MT-ND4L, ITPK1, NR1D1,
MGAT3, JPH3, COBL, CDK18, SNRNP70, LMTK1, UNC5A, APLP1, MEGF8, CAMK2B, SHISA8, GPRC5B, PHLDB1, TAOK2, KLHDC3, MTCL1, AVPR2, TBC1D9B, CTIF, CA4, MAPRE3, MAPK8IP1, TRIM3, LYNX1, GNAS,
FAM168A, SEPTIN5, SLC17A7, USP20, NACC2, ATP1A2, PLEKHM2, PPP1R16B, NUMA1, PLCXD3, DIRAS1, GRINA, TTBK1, SEPTIN8, SCRT1, MPRIP, CRHR1, PRNP, DMTN, PEA15, PLEKHG5, OBSCN, LGI3, PPFIA3, SCN2B,
B3GAT1, ZFYVE28, BCL2L2, NEURL4, RPS6KA4, PPM1H, ASPNAT, SFXN3, GSK3A, AC000078.5, MT-ND4, ATP2B2, PI4KA, GIT1, PRKCZ, RAP1GAP, RAB37, SEPTIN4, NDRG1, ABCC8, ZER1, CACNG7, ANKH, BSN, MT-CO1
